GO Cellular Component Annotations 2015
Organism: Homo sapiens
Source: Harmonizome

EZR (schwann cell microvillus; Small finger-like extension of a Schwann cell that contacts the nodal membrane. (Gene Ontology, GO_0097454))
TLR3, TLR7, TLR8, TLR9 (endolysosome membrane; The lipid bilayer surrounding an endolysosome. An endolysosome is a transient hybrid organelle formed by fusion of a late endosome with a lysosome. (Gene Ontology, GO_0036020))
TPM1, TPM2, TPM3, TPM4 (muscle thin filament tropomyosin; A form of the tropomyosin dimer found associated with actin and the troponin complex in muscle thin filaments. (Gene Ontology, GO_0005862))
KATNB1 (katanin complex; A complex possessing an activity that couples ATP hydrolysis to the severing of microtubules; usually a heterodimer comprising a catalytic subunit (often 60kDa) and a regulatory subunit (often 80 kDa). (Gene Ontology, GO_0008352))
CTNNB1, SCRIB (scrib-apc-beta-catenin complex; A protein complex that contains the Scribble protein (a cell polarity determinant), the tumor suppressor protein adenomatous polyposis coli (APC), and beta-catenin; may be involved in the control of cell proliferation. (Gene Ontology, GO_0034750))
GRM6, PI4K2A, TRPM1 (growing cell tip; The region at either end of the longest axis of a cylindrical or elongated cell, where polarized growth occurs. (Gene Ontology, GO_0035838))
ERN1, ERN2, MAP3K5, TRAF2 (ire1-traf2-ask1 complex)
APOB (chylomicron remnant; A lipoprotein particle that is derived from a mature chylomicron particle by the removal of triglycerides from the chylomicron core by lipoprotein lipase and the subsequent loss of surface components. It characteristically contains apolipoprotein E (APOE) and is cleared from the blood by the liver. (Gene Ontology, GO_0034360))
SNX10, SNX16, SNX5, USP8 (extrinsic component of endosome membrane; The component of an endosome membrane consisting of gene products and protein complexes that are loosely bound to one of its surfaces, but not integrated into the hydrophobic region. (Gene Ontology, GO_0031313))
GANAB (glucosidase ii complex; A heterodimeric complex that catalyzes the trimming of glucose residues from N-linked core glycans on newly synthesized glycoproteins. (Gene Ontology, GO_0017177))
BAX (bax complex; An oligomeric protein complex consisting of BAX, a member of the Bcl-2 family of anti- and proapoptotic regulators. (Gene Ontology, GO_0097144))
CDKL5, COBL, MAPK8IP1, PTCH1 (dendritic growth cone; The migrating motile tip of a growing nerve cell dendrite. (Gene Ontology, GO_0044294))
EMC6 (integral component of omegasome membrane; The component of the omegasome membrane consisting of gene products and protein complexes that have some part that penetrates at least one leaflet of the membrane bilayer. This component includes gene products that are buried in the bilayer with no exposure outside the bilayer. (Gene Ontology, GO_0097631))
CLP1, DGCR8, DROSHA, ERN1, TSEN2, TSEN34 (endoribonuclease complex; A protein complex which is capable of endoribonuclease activity. (Gene Ontology, GO_1902555))
HAS3, HYAL1 (hyaluranon cable; A cable structure, surrounding some cell types (e.g. proximal or bronchial tubular epithelial cells), and composed of hyaluranon (HA), a ubiquitous connective tissue glycosaminoglycan. (Gene Ontology, GO_0036117))
AMFR, DERL1, OS9, SVIP, VCP (er ubiquitin ligase complex; A ubiquitin ligase complex found in the ER. (Gene Ontology, GO_0000835))
ADAM8, NCF1, NCF2, NCF4 (phagolysosome; A membrane-bounded intracellular vesicle formed by maturation of an early phagosome following the ingestion of particulate material by phagocytosis; during maturation, phagosomes acquire markers of late endosomes and lysosomes. (Gene Ontology, GO_0032010))
APAF1, CASP9, UACA (apoptosome; A multisubunit protein complex involved in the signaling phase of the apoptotic process. In mammals it is typically composed of seven Apaf-1 subunits bound to cytochrome c and caspase-9. A similar complex to promote apoptosis is formed from homologous gene products in other eukaryotic organisms. (Gene Ontology, GO_0043293))
TAS1R2, TAS1R3 (taste receptor complex)
RAB3A, SLC18A1, SLC18A2, SYT1, VAMP2 (clathrin-sculpted monoamine transport vesicle membrane; The lipid bilayer surrounding a clathrin-sculpted monoamine transport vesicle. (Gene Ontology, GO_0070083))
RRAGA, RRAGB, RRAGC, RRAGD (gtr1-gtr2 gtpase complex; A heterodimer GTPase complex. In S. cerevisiae, this complex contains Gtr1p and Gtr2p proteins. (Gene Ontology, GO_1990131))
ADGRV1, WHRN, KIF17, KIFAP3, RP2, USH2A (periciliary membrane compartment; A membrane domain at the base of cilia and flagella that is enriched in endocytosis-associated proteins and vesicles and that appears to function in regulating ciliary membrane homeostasis. (Gene Ontology, GO_1990075))
DDX4, MAEL, PIWIL4, TDRD9, TDRKH (pip-body; A P granule that contains the PIWIL4-TDRD9 module, a set of proteins that act in the secondary piRNA pathway. (Gene Ontology, GO_0071547))
GCLC, GCLM (glutamate-cysteine ligase complex; An enzyme complex that catalyzes the ligation of glutamate to cysteine, forming glutamylcysteine. (Gene Ontology, GO_0017109))
FKBP1A, RTN2, RYR1 (terminal cisterna; The portion of sarcoplasmic reticulum devoted to calcium ion storage and calcium ion release. (Gene Ontology, GO_0014802))
ATG13, RB1CC1, ULK1, ULK2, ULK3 (atg1/ukl1 signaling complex; A protein complex consisting of ATG1/UKL1 and ATG13 along with other proteins that regulate its function (e.g. ATG17 in yeast). This complex has serine/threonine protein kinase activity and is involved in autophagosome formation. (Gene Ontology, GO_0034273))
ATL1, GOLGA2, LLGL1, NECAB3, SMPD3, TMEM59 (golgi cis cisterna; The Golgi cisterna closest to the endoplasmic reticulum; the first processing compartment through which proteins pass after export from the ER. (Gene Ontology, GO_0000137))
TIA1 (nuclear stress granule; A dense aggregation in the nucleus composed of proteins and RNAs that appear when the cell is under stress. (Gene Ontology, GO_0097165))
PAM16 (presequence translocase-associated import motor; Protein complex located on the matrix side of the mitochondrial inner membrane and associated with the presequence translocase complex; hydrolyzes ATP to provide the force to drive import of proteins into the mitochondrial matrix. (Gene Ontology, GO_0001405))
SGMS2 (intrinsic component of cell outer membrane; The component of the cell outer membrane consisting of gene products and protein complexes that have some covalently attached part (e.g. peptide sequence or GPI anchor), which spans or is embedded in one or both leaflets of the membrane. (Gene Ontology, GO_0031230))
